# FOXP3 (forkhead box P3)

Organism: Homo sapiens
Source: ChEA3 tissue library, lung
Content: genes co-expressed with the factor in samples of this tissue

Co-expressed genes (300):
ZNF602P, RP11-65E22.2, CTB-47B11.1, HMGB1P20, RP11-90H3.2, HMGB1P5, RPS19P3, RP11-700P18.2, PFN1P1, RP11-552F3.12, CKS1BP3, RP11-172F4.2, HMGB1P11, CBX3P9, RPL23P2, ZNF44, RFXAP, RPL5P22, AC104306.1, GPATCH4, CHTOP, SLC24A5, RPL5P5, ZNF589, RP11-364B6.2,
RP11-124L9.2, HSP90AB2P, SEPTIN7P7, WBP11P1, BAIAP3, CALM2P2, RP11-425L10.1, GSTM5, TTF2, RP11-603J24.9, RP4-800G7.2, CIAO3, ZNF649, FBXO40, TBC1D3I, RAB13, SNRPFP1, ARSA, RPL5P29, SEC61A2, CTC-559E9.6, FAM86JP, RP11-330M2.4, RP11-643G16.4, B4GALT2,
CLCN2, GSPT1, SETDB2, SUSD1, G2E3, PTMA, SNX31, HMGN2P46, HSFY1, ANAPC1P1, GPS2, AKR1D1, LILRA4, LRTM2, IFT22, DFFB, CENPW, DIXDC1, PI4KAP2, UBOX5, PDCD7, CNTD1, TMEM236, YLPM1, ATF4P3,
NCLN, AC016549.1, NPM1P27, COX20, ASB16, RPL5P4, EEF1DP5, ZNF428, TCEAL6, EEF1A1P13, NRF1, WDR13, UBR7, RECQL, RPL7P11, ITGB1BP1, HMGN1P10, CCR6, PRKAR2A, MYL6B, PI4KAP1, TMEM53, HNRNPA3P6, MXD3, SNX22,
CTD-2026D20.3, SOCS5, SPATA31C1, NOC3L, ANP32B, SEPTIN7P2, RP11-288H12.3, UBAP1L, TMEM156, PIK3CD, RP11-444E17.6, PRDM14, DDT, HOXC6, CHRNB1, YBX1P1, PPIAP29, PHOX2A, ITK, MORN3, ZNF253, FAM197Y7, APCDD1L, TYW3, CD28,
CACNA1I, PSMC5, SARAF, SIKE1, DLX3, YBX1P10, HOXA3, RAET1E, RPL21P135, OR7E12P, RPL17P50, SPRYD4, EID2, CERK, RPS7P11, FAM197Y3, GABPB2, NFATC4, RPS4XP5, HS3ST3A1, GPR83, PGRMC2, NACA4P, CYGB, CALR,
FGFR1OP2, MYOCD, VPS39, CTSLP2, DNAJC25, YY2, CD5, KCTD10, ABCA11P, RAB4B, CASP14, DDTL, DDX59, LINS1, N4BP1, VPS8, ATP5IF1, MICU2, PRORSD1P, CARMIL2, FBXW12, MPP4, RPS27A, CTLA4, NUDT9,
ZNF831, NMT2, MOCS1, NFATC3, TMEM223, ANKRD7, DARS1, WRAP73, FAR2P3, TMEM200B, EMC3-AS1, SMIM10L1, CIBAR1P2, LAMB4, CRYZL1, ICOS, LEF1, NLRP6, NLRC3, IL7R, TOMM40, RP11-346I3.2, H2BC6, CTC-479C5.12, TXNL4A,
SPOP, ZC3H12D, ACAP1, HYKK, TMC8, IFT122, PBX4, SCG5, C9orf78, PIPSL, COX19, RBMXL1, NPIPA1, ZRSR2, RNF8, SNX15, CDC14A, AC073065.3, VDAC1P4, CD6, TSC22D3, RAD9B, KCTD17, RASGRP1, CHCHD1,
PIK3IP1, VENTXP4, LY75, CCNQ, RNF41, RRN3P1, CYLD, KLHL34, ZFP36L2, ARID5A, CIMIP2A, IKZF1, PDE11A, SP140L, BATF3, TRPV3, RASGRP2, PTMAP5, ZNF396, CCDC174, BCL11B, PPP1R16B, SNIP1, LTB, FOXO1,
RAB3GAP2, ZBTB24, TNFRSF4, MAP4K1, MED30, RP11-564A8.8, BATF, AACS, KIF21B, BLOC1S5, RP11-1094M14.8, MTND4P24, ARL17B, LRRC8C, PRDM1, GINS3, TNFSF8, AP4M1, MITD1, TLDC2, IFT57, ARHGAP45, ZNF134, ATRNL1, NFXL1,
RPP21, ISY1, TRAT1, ISLR2, ANKRD19P, RORA, JAK3, GPR171, ZAP70, COQ6, CNOT6L, CCR4, NLRC5, PDCD1, HECA, MAF, RP11-554D14.3, LEPROTL1, SLC13A4, CAMK4, BRD4, RP11-804M7.1, TTC17, FRA10AC1, CRYBG1
